Organism: Arabidopsis thaliana
Source: AGRIS AtRegNet (part 4 of 5)

DAP-seq targets, PMID 27203113, continued:
AT2G46630, AT5G42905, XTH33, AT5G22620, AT1G36350, AT3G42770, PG1, MRPL11, AT4G32285, AT5G56200, AT1G63840, AT5G58840, AT3G52285, HVA22C, AT5G32591, AT2G34185, EDS16, AT4G10695, PFA-DSP3, PUP4, CNGC6, AT4G09480, XIH, AT5G46380, AT1G44020,
AT5G49780, AT1G60110, AT3G15518, AT1G11655, CYP86A8, SR45a, AT1G52200, VHA-A1, AT1G67820, AT4G24920, AT5G42740, AT1G46552, AT5G45240, CYP705A12, MAP2A, CalS7, AT1G05380, AT2G19700, AT5G10530, AT4G05500, GATA27, AT5G38035, AT5G12010, LBD39, AT3G29640,
AIR12, AT4G06632, AT1G67410, AT3G20530, LIS, MCCA, AT5G44290, AT2G26610, AT5G24890, AT1G35435, PDE312, AT5G44894, AT5G09760, ZCF37, AT3G47330, AT3G26010, LYM2, PEPR1, AT1G43171, AT1G52870, LCR26, BRS1, AT1G22830, AT1G55964, AT2G47310,
AT5G15390, EXT-like, AT3G19310, AT4G26288, AT1G74840, PDR2, AT1G80880, AT2G28625, AT5G40810, PIN7, AT1G59725, AT3G55550, EXO70E2, P1R1, AT4G38225, NDT1, AT5G03100, AT3G09735, CRK18, AT3G20015, AT3G20760, AT5G24316, MIOX4, AT3G58580, MTK,
XEG113, UGT76E2, AT1G08410, PLDALPHA1, SNC1, VIIIA, AT2G06130, TAR2, UBP27, AT3G47670, RFC3, LCAT3, AT5G51800, SCRL28, AT5G39390, AT4G23432, AT2G41550, AT5G05070, AT3G11250, AT4G39670, RLP33, AT5G67620, Rap2.6L, MYB118, AT3G61690,
AT2G15830, NQR, MSH1, CPK1, AT2G03910, LSU2, CYP705A6, AT1G13760, AT5G65615, PSBX, AT4G33150, AT3G01175, AT2G06820, AT3G58380, CRF2, CLPP4, XND1, AT2G31740, AT1G67850, AT5G44970, AT1G21540, CLT3, AT2G04090, AT1G09625, AT5G05050,
AT1G27330, AT1G18720, AT2G31540, AT3G12020, AT5G47210, AT3G50280, AT5G38905, AT3G16060, bZIP4, AT3G15160, GA2OX5, AT4G08380, AT1G65485, AT1G72010, KUP5, SPT42, AT4G31115, AT2G42020, AT2G43610, AT1G13230, sks9, APTX, TPPD, AT1G17160, AT3G47830,
AT1G03180, DOF4.3, AT2G03915, AT1G52810, ORA47, AT1G17930, AT2G33640, AT4G03000, ABCG7, MYB92, AT2G41451, AT3G17750, PEPKR1, BEL1, AT1G13485, AT1G55045, SNL5, AT3G58630, AT5G62130, AT5G14680, ECA2, AT5G60470, AT3G59210, AT3G15200, ROT3,
XTH28, AT5G37410, NTRC, MYB305, SAR1, HCS2, AT5G17165, AT1G49350, AT1G55680, PRA1.B6, AT1G06923, AT1G12451, AT4G34310, AT2G14080, LCR59, AT4G12410, VFB2, TDX, TAF11, AT1G36980, AT3G48298, AT3G21781, BBX30, AT3G48220, CESA1,
HGO, MYB31, NRPD1A, TCX2, AT3G59260, AT5G28487, AUG3, AT3G63210, AT2G14405, FQR1, AT1G34500, AT3G57790, NF-YB2, AT5G19230, Fh5, AT4G05610, PUB14, AT4G04090, ECP63, ILL3, NAC053, AT3G47200, AT2G44800, CRK26, MEE32,
ELF6, AT3G43573, EMB2247, AT5G60980, PRN, LCR12, AT5G05230, AT2G14285, AT1G04970, AT3G47210, AT4G22800, CZF1, AT2G42100, AAE7, AT1G75980, AT2G38250, ISU1, AT3G31051, AT1G55070, AT1G13635, AT4G08530, AT2G20070, AT5G60370, AT3G15358, HDG11,
AT3G15470, GSTU27, CSN5A, GC1, AT5G34854, FD, AT4G31450, AT5G55100, AT4G03470, AT2G40600, AT3G57400, AT1G31040, LHCB4.3, AT1G80500, AT3G20870, AT1G35340, AT1G30020, AT3G14395, AT1G67430, AT4G39840, AT1G57600, AT5G06330, AT1G65130, AT1G71200, AT3G55050,
AT2G44260, PYD2, RECQ4B, IRX14, RDR2, CYP714A1, AT5G40590, AT5G52580, AT1G76530, AT3G06410, ABCB26, AT1G13510, AT5G37750, AT5G15050, AT4G24320, SKIP1, HPL1, TTR1, KCS8, AT5G51055, AT2G41890, WLIM2a, NPR4, AT5G06220, AT4G28990,
AT3G25495, AT4G35130, AT5G59350, HSF4, AT5G28776, AT5G51220, AT3G52330, AT3G09050, AT2G18115, PVA12, AT3G05510, AT1G11950, RNEE/G, IKU2, ABCG39, AT2G28990, HB26, FUT8, AARE, CYP705A33, AT5G24080, ML4, AT1G70900, AT1G36700, AT4G33400,
SRS5, CRK14, AT3G52870, ATK2, PPK1, AT2G44430, AT1G05291, AT3G20160, AT2G35742, LRX1, AT1G54310, AT2G01460, AT2G36571, AT1G43666, AT5G19221, AT2G06410, CLE16, AT5G65620, WOL, MYB3, AT2G15730, AT4G29590, CYP708A1, AT1G23205, SQS1,
AT3G20270, AT3G59000, AT4G31130, HTB9, GRF4, AT1G72690, Phox2, AT3G59150, AT1G45015, GLIP2, AT1G36445, AT4G29390, PSD2, VHP2;2, HCA2, AT3G25570, AT3G55710, AT3G15250, AT5G14410, QC, GRXS13, AT1G09730, BZIP25, RLP47, AT1G77525,
AT4G24530, AT3G56300, AT2G39540, AT1G61150, AT4G17720, AT5G01130, MTPA2, ARAC1, AT2G33420, AT5G52020, AT1G63070, CYP71B23, PTAC16, AT5G48675, AHBP-1B, AT5G04420, AT2G05845, AT3G20460, AT1G24510, pEARLI4, AT1G73440, AT1G37113, TOE2, AT5G25020, SEN1,
AT1G11100, AMY2, AT4G36510, AT3G28650, AT4G33170, CYP86A7, PHYC, RABG3c, AT5G20736, NAC102, PHT1;8, AT1G56080, AT4G02140, AT3G49210, AT2G41580, LARP1c, DAN1, AT3G07500, MIR166e, AT2G36950, AT4G26210, AT4G01516, EXPA1, RLP52, GalAK,
CDL1, AT2G04510, AT1G79470, AT1G40104, AT2G23950, AT2G02730, TET14, AT3G53100, AT4G29310, AT5G06360, AT4G06550, AT5G28690, AT3G10120, CYCA2;4, AT3G02065, AT1G51823, 3BETAHSD/D1, AT1G67510, DA1, AT1G21330, ARR11, AT1G74300, AT4G21260, AT4G36600, AT5G35200,
AT4G08555, AT1G10660, HDH, AT4G14600, EIF2, AT5G63180, AT1G06550, AT5G56020, AT1G20430, AT4G40000, AT2G26190, ABCF1, OLEO3, AT3G30460, AT5G25750, AT5G45660, AT4G06548, HEXO1, AT2G02770, AT5G51530, AT1G62270, PP2-A7, AT5G38000, AT2G28940, Pnsl5,
AT1G16230, AT3G56260, MSS1, AT1G26773, AT1G43040, CYP708A3, AT5G15270, AT4G38810, AT1G10682, AT2G43141, MTO2, AT1G61610, AT2G27660, TET13, AT3G62930, TBP1, AT5G40080, NIP1, AT4G32990, AT1G33250, EP3, AT2G11891, AT3G13590, AT2G39580, AT2G34655,
AT5G06125, AT5G12150, MKK2, SMG7, AT4G21880, AT2G31370, IAA14, AT1G78915, VIP3, AT4G13790, AT4G26380, AT2G44120, AT5G14020, AT2G44070, AT1G30960, AT5G34770, AT3G06310, AT4G35910, AT4G23050, OFP2, AT1G65190, ZIGA4, PAE2, AT3G61670, AT2G24300,
NET1D, APK2A, DET3, AT5G24250, ERS, AT1G05540, AT5G44550, AT3G13580, AT4G02220, iPGAM1, AT4G08406, POK1, AT3G50710, AT1G28790, AT5G03020, AT5G38010, AT5G10080, AT3G18930, BRM, EXPA8, HAB2, AT1G56020, GMII, AT5G35870, ADS4,
PMSR2, SYTD, AT1G58055, AT3G01830, AT2G18600, AT5G35341, AT4G11440, DR4, AT3G46990, AT1G65550, ARG1, SNX2b, AT1G08270, AT1G15470, AT1G66250, ADR1, AT3G57200, Mfl1, AT5G54620, AT5G62770, AT5G43440, AT1G27060, CLE27, PMR6, AT5G66250,
AT3G01085, AT1G70944, AT5G57010, COBL1, AT3G01720, AT3G42796, ARFB1C, IGMT4, AT1G53600, AT4G36590, AT1G29650, AT4G03370, NRPB2, AT2G14095, RCD1, TET12, RLP11, AT3G50430, MIR169i, MIR157c, AT1G54460, AT1G67670, AT5G47000, AT4G11540, AT1G23240,
AT4G01890, AT3G61280, AT1G16260, CRR2, AT1G19860, PDK, AT2G38260, AT5G66600, AT2G39851, MYB39, AT4G22285, GATA4, AT1G06700, CBL1, AT1G79420, AT4G06608, UCP3, AT3G43315, ARR4, AT2G45820, MPK5, AT1G03050, AT3G14380, GOS12, AT3G19120,
CAM6, AT3G15240, AT1G80690, AT3G57470, AT1G26860, PMP, AT1G35200, DRD1, NP1, PHR2, SOBER1, AT2G31730, SADHU7-2, AT5G49448, AT4G39745, AT5G25770, MYB74, AT3G03930, AT2G13975, AT3G13560, AT4G05460, AT5G17900, ANT, AT3G43180, AT5G55600,
MAP65-5, HS1, AT2G25120, AT3G63052, AT4G32140, AT5G12060, AT5G35526, MLH1, AT1G26390, GAPCP-2, IBM1, MES17, AT2G17920, BSK3, AT5G63220, AT4G00350, BBX8, UXS4, ENDO3, PKT3, MYB1, TIFY10B, ELF3, AT1G13380, AT2G28590,
BLOS1, CYP82F1, AT3G27410, DAR6, AT5G11130, AT4G15960, CYCD3;2, AT5G63680, AT1G03100, AT2G47320, NUDX26, TOC120, AT4G15740, AT3G62640, AT1G34040, RMF, AT4G02540, AT4G29770, WRKY33, AT1G30340, AT4G19430, AT5G62890, AT1G49560, AT2G01010, MYB21,
IQD18, SULTR1;3, AT4G17900, AT4G12700, AT5G64480, AT2G27060, NF-YC8, GL3, AT3G28850, AT5G45780, AT5G19580, OFP3, AT4G16080, XTH7, CPK2, AT4G25692, APX6, AT3G07030, AT4G15060, EMB3114, WRKY3, LSF1, RD21B, AT3G11180, CYCH;1,
AT2G44390, AAP5, AT4G01895, AT2G44370, SHL1, COBL8, ASN3, AT5G64450, AT5G18310, AT1G29760, AT1G25886, AT3G26700, AT5G15870, AT1G03982, AT4G05635, AT1G78550, AT4G27300, AT3G20885, AT5G53895, AT3G26747, AT4G09930, STR16, TEM1, AT1G53820, PRS,
AT4G13320, AT4G06477, AT3G57280, AT4G01897, BZIP17, AT4G27740, AT2G13146, IBS1, AT2G41835, ABF1, FTSH12, AT2G40050, HMGB2, AT4G13550, IQD6, AT1G13520, GLK2, AT5G15000, AT1G10385, AT5G58720, AT1G25510, TAP38, AT1G65000, AT5G65650, AT4G02740,
CRF4, GAPA-2, AT3G24570, AT3G13030, AT4G28800, AT3G17780, SCPL15, FRA1, AT2G16530, ACL5, AT5G49040, AT1G11145, AT4G33770, AT1G69210, AT3G13980, AT5G48175, AT1G12100, AT3G54500, AT3G58770, UGT84A1, AT5G02220, EHB1, TED3, TTN5, AT3G45410,
IDL5, AT5G58410, AT2G40460, CLE17, MAG1, AT1G30170, BIA1, PUB15, AT1G53380, AT4G16800, AT1G65990, CW14, AT3G29515, AT5G35926, AT3G21980, CPK18, AT1G49870, GLTP1, CSY3, AT5G29029, AT5G07940, AT4G25900, PSK2, AT1G75140, MEE23,
UXS6, NAI2, ATR1, AT5G43211, ABCA3, AT1G55152, AT5G04760, AT5G11090, ULP1D, EXPA11, UXS5, AT2G17610, RHS17, AT1G69580, ZIFL1, AT3G53010, RSH1, AT4G14100, AT3G49630, AT5G07170, AT3G15350, AT1G53930, SSP4, AT5G25800, AT2G38660,
PRMT4B, AT1G63290, AT1G67880, AT5G63380, SULTR3;4, AT4G32470, AT3G18950, CML11, LCV1, DUO1, AT2G45120, AT4G15710, AT4G09425, AT5G45120, CAD6, AT3G59180, AT2G22080, HOT5, AT5G22990, AT5G41420, WNK7, AT5G22930, AT2G16450, CYP71B22, AT1G52191,
AT1G64625, AT4G22290, AT1G74280, VLN1, AT3G01740, BSL3, AT3G17998, AT1G23720, TH8, RALFL27, AT3G21650, MLP328, HA5, AT5G52050, YUC8, AT1G74010, AT2G26230, KUF1, IAA28, SWI3A, AT5G37030, AT1G14260, ERF110, NPL41, CRK8,
IDD4, AT3G13600, AT5G14360, emb1974, AT3G57060, NP2, MRH2, AT4G04614, VSR7, AT4G19985, AT1G28720, ZIP10, cPT1, AT5G02660, AT5G33230, KLCR3, AT3G59650, AT5G01960, AT2G36815, AT2G04050, AT2G14420, AT3G27120, GDI2, AT3G60780, Pol{lambda},
RLP7, AT5G53740, AT3G20820, AT1G04330, PP2-B13, AT5G46871, AT1G26515, LOX3, AN, AT1G53620, WRKY11, AT5G23970, WTF9, UBC9, GAPC1, AT1G50660, AT4G04340, ENODL9, AT2G23090, MIR779, ABCB19, SPL1, PMT6, AT4G01290, AT5G34920,
CMT3, APRR2, SNRK2.9, BSK1, AT5G65490, AT5G45350, AT1G15190, AT3G55080, AT1G14430, BBX18, UCH1, AT2G02690, AT1G48220, ANAC026, AT1G69070, AT5G51812, AT5G06770, NOV, AT4G31760, AT4G37230, AT1G61730, AT3G61560, AT5G03390, ATSTE14B, AT1G52120,
CRK37, AT1G22230, DABB1, AT3G55940, TAA1, UPF3, SCL14, SWEET12, FDM4, CYP82C3, AT4G10650, NAC016, AT5G18210, MUR4, AT2G16905, AT5G14730, MIR160b, AT5G02650, AT3G21530, AT2G27420, OGG1, AT3G61545, CSLA07, AT5G40540, CAX4,
EDA11, AT1G01355, GALK, CYCT1;3, AT2G14900, AT5G62650, AT1G79100, AT5G09540, RGP3, AT1G62050, CID12, KT5, AT1G02990, AT2G35730, AT5G51400, FLA18, CSD2, PTF1, AT1G73040, AT3G27240, ABCG37, AT2G46535, OFP7, AT4G06702, AT5G50760,
ZAT7, ANNAT1, DEG2, AT2G34990, AT1G22140, AT5G27850, AT2G21160, AT5G41850, AT4G25300, ESK1, AT1G12990, CRLK1, MSL9, AT5G53620, CID9, AT5G09960, AT3G06778, AT1G45207, AT2G27430, PERK6, GPK1, LSM1B, AT3G49340, AT1G10140, MT1B,
AT2G36180, ERD3, RABA6b, NUDX27, AAO3, AT2G14590, AT5G51510, RHON1, AT2G25482, AT1G43570, AT3G60370, AT4G03775, SRS6, XPB1, AT3G10300, AT3G60670, AT4G16355, SDH4, AT3G11580, VTC2, AT4G36010, AT2G44200, THO7, FKF1, AT1G78922,
AT1G71300, DGAT2, AT5G45910, AT1G15860, AT5G35052, AT2G16380, TOP1BETA, AT1G28250, EMB1290, PLDBETA2, AT4G18670, TCP11, AT3G24420, ILR3, LAC8, MC8, AT5G47300, AT5G23989, AT1G79600, IPS1, AT1G57580, AT4G10150, LCR69, AGP11, TIM17-3,
MED6, MAPKKK21, NodGS, AT4G02940, BBX29, AT1G71780, AT5G65220, AT2G45710, AT1G75670, AT3G05725, AT1G80745, AT5G24610, CIPK18, MYB87, AT2G22160, AT3G17120, ANX2, PSK5, AT3G60800, AT1G61850, MYB11, AT1G74457, ADK, AT1G74790, AT3G54460,
AGP6, AT2G20820, SHM6, AT5G47530, AT5G58784, AT5G16880, AT5G08540, AT1G68040, MCM10, AT2G06280, DAF1, AT5G18780, AT5G50290, AT2G26865, AT1G75300, AT3G26080, AT1G28390, AT5G27095, BOP1, CYCB2;3, LPR2, AT4G13970, AT1G67620, AGO5, AT2G30100,
AT4G10815, AT3G15700, AT2G25210, bZIP2, COV1, AT1G78060, AT5G24352, AT3G23870, AT4G14450, AT1G69680, AT1G24140, AT5G45605, AT3G04970, UGT73D1, CYP705A25, AT5G20400, AT2G01510, AT5G08350, FLDH, AT1G71810, AT3G04590, AT5G54350, AT5G07790, CYP96A1, AT2G36370,
AT5G61510, AT1G79950, AT2G17036, AT5G08440, AT5G57840, PI4K GAMMA 1, HDG3, NAXT1, AT1G51810, AT1G12590, AT1G60200, RUS5, AT1G60505, PLDGAMMA3, AT3G14910, GAD5, AT2G36440, WRKY9, AT1G34050, AT5G25615, PIRL8, LZF1, GYRB2, AT5G41110, SRFR1,
BAM1, AT5G37040, AT4G12230, EMB25, AT4G13500, AT1G35250, AT1G22060, AT2G27310, AT5G51105, MLO3, AT1G60420, AMP1, AT1G76580, AT2G36355, ATHM2, AT5G49170, NAS2, AT5G48620, ARI5, AT5G52680, ARF14, AT5G55010, LSH4, LEA14, AT5G67430,
ENODL14, HCHIB, GATA10, AT1G19680, AT5G50930, AT1G48268, AT3G62500, SERK4, AT2G04378, AT2G20760, AT4G37030, AT4G00893, AT5G48830, LETM1, ATMND1, ABI4, LRR XI-23, TGA6, AT4G19050, RAP2.4, AT3G24332, AT3G05390, RVE1, AT1G55980, SRS7,
AT2G27540, AT1G77330, D2HGDH, AT4G09100, AT5G64830, AT2G43230, AT4G07944, MIF3, AT5G66340, AT3G57210, TIFY8, SQD2, AT1G64850, AT4G32924, AT5G22530, AT4G09840, ABCB24, APE2, AT1G52565, MYA2, KEA6, AT1G51670, AT3G13175, AT1G62080, AT5G03905,
AT3G48650, AT4G18250, AT5G58110, AT5G11960, NRS/ER, AT3G20610, AT4G38200, AT5G11500, KAN3, AT3G07195, AT5G40070, THO2, AT5G11720, AT5G23650, AT4G08035, emb2410, AT3G01142, AT2G43180, AT4G08850, BSK2, MCA2, AT4G13040, DIS2, AT5G36290, MCM2,
AT5G65533, PBCP, CDPK1, ASL5, Nek7, AT5G05965, AT2G01034, MMP, IPT8, MYB112, ATI2, AT4G22990, BEH2, UXS3, CAT4, PDE334, AT1G06330, AT1G58070, AT1G51900, AT1G77170, AT3G25233, MIR2111b, AT3G22057, PUM15, AT2G44925,
AT5G48730, CHX16, NAC070, DEG8, ARF1, AT5G55270, AT5G13560, AT5G38500, AT3G29156, AT3G61420, ENODL6, AT1G22550, AT5G20181, HA1, AT5G44380, AT2G02630, AT1G06840, VPS15, AT4G01090, AT1G02810, AT5G57500, AT5G57890, AT1G11125, CPSUFE, AT5G04970,
AT5G67410, AT4G09875, SCRM2, AT1G01980, AT4G03920, AT5G57510, CYP702A3, AT5G01715, PIRL1, APC1, AT5G06450, AT2G06025, RANBP1, MYB64, AT1G04490, AT1G44160, AT4G08151, GID1B, WR3, AT2G25220, AT1G65490, AT1G17330, AT3G51210, RLP4, AT5G45180,
AT3G12910, AT5G02910, AT3G58640, AT3G62870, TBL31, MYB96, AT1G65920, AT5G11970, TPR10, AT2G20635, EC1.1, NLA, UBC30, AT2G33890, AT1G75230, ENODL18, GT13, LTI78, AT1G80910, AT3G04545, KUP10, AT3G29620, AT4G10507, AT2G18070, TT2,
AT1G21286, AT1G31050, AT1G52960, CYP97A3, AT1G32950, AT2G31335, AT2G24255, AT3G51400, AT1G76610, AT3G29260, AT1G51610, AT1G21810, TUB4, CYP71B30P, AT4G36530, AT3G03060, AT3G50300, AT2G20250, Cand3, GNC, BPM1, EXL4, AT1G75530, AT2G23530, AT1G70185,
MNS3, RABB1a, emb1967, RAB7A, AT5G56530, AT4G25600, AT3G54070, AT3G49480, AT1G27420, UMAMIT35, AT4G23490, AT3G04130, OFP17, NAT7, AT1G73160, MIR166f, AT4G15270, UGE2, JAZ3, AT4G23520, SGT1A, AGL97, AT3G23900, PIRL5, FC2,
AT4G13505, ACX4, NAC062, ABCG8, NHO1, MIR162a, ALDH22A1, AT5G11840, AT1G77992, AT3G60990, AT1G01660, SEC5A, AT5G10695, AT3G54150, AT3G31425, AT5G44170, TCP12, RLP48, 5PTASE13, AT5G41810, AT1G35360, AT3G26770, AT4G01328, AT2G20110, AT4G03140,
SYP32, AT5G36297, AT4G39820, AT2G43580, AT4G06503, AT3G33058, AT2G25025, AT1G54445, AT3G13210, AGP5, HB-12, AT3G42836, ANK1, AT3G63480, AT1G30780, AT2G20562, PP2CA, GPAT3, AT5G11570, AT1G13830, ABA2, AT2G19940, AT5G11220, AT1G43140, FTM1,
RWA3, AT5G18900, LCR6, AT1G59835, AT5G16640, AT5G02420, APC3, RECA2, IPMI1, PCS1, FCLY, sks4, AT4G36988, AT2G31440, PHB3, AT2G14635, AT2G39960, AT3G32896, AT2G11940, RLP3, AT3G51560, delta-ADR, AT2G25355, AT4G14000, AT5G03420,
ICK1, AT1G30540, AT3G32917, KUP7, AT2G23160, CYP77A6, AT3G14970, AT3G27470, RALFL30, AT2G21300, PDE345, AT3G45730, AT1G67280, SR1, AT2G03330, MYB25, AT5G66558, AT4G19112, AT1G26640, SUVR2, AT3G44710, AT2G36090, AT3G13990, AT1G28930, AOC3,
AT1G01990, AT1G61710, RPF2, AT2G20910, PRP39, AT4G37380, AT1G30845, AT5G55610, AT1G20270, AT3G32043, AT3G11120, AT1G71866, AT1G35570, AT2G35910, AT2G06985, AT5G55770, AT3G57720, AT4G15620, PSL4, AT3G29773, AT1G29250, AT3G28980, AT2G03900, GAMMA-TIP, RBL4,
AT2G36325, AT1G30282, AT5G23027, AT1G33230, AT5G50120, AT4G08455, AT5G54850, AT3G06520, AT2G28810, AMSH3, AT4G31441, CLL1, AT1G50830, AT4G30790, APD2, AAC3, AT1G72730, AT5G53380, AT5G11490, LOL2, AT5G52815, AT3G06142, WAKL6, AT1G54880, AT5G66550,
AT4G08780, AT2G18140, YUC11, AT5G24070, NAKR2, AtATG18a, AT5G37150, AT3G61035, ACA7, AT4G02230, AT5G16470, AT3G27884, AT3G24460, AT4G39580, AT3G04500, AT5G06490, AT5G63990, AT5G53840, ATCSLA09, AT1G73170, APT3, AT1G43030, FOLB1, AT5MAT, AT1G68070,
AT2G04070, AT3G31005, AT1G22580, AT1G47480, AT2G05190, EMB1674, AT1G50910, scpl33, AT4G10540, AT5G44840, HIR2, AT4G25330, BLH1, AT2G04610, SUO, AT3G09850, AT2G07720, CRK15, AT3G59450, AT1G69660, PRMT7, AT1G29465, AT5G48605, AT1G67640, AT3G14240,
AT3G09030, THA2, RTL2, KAT3, TPS1, AT3G02900, ALY1, ARABIDILLO-1, AT3G17830, FOLK, ATS9, AT2G01690, AT1G67200, NUB, CPK32, SEC1B, AT4G34880, AT4G33140, AT3G29800, AT1G31400, AT2G06390, AT5G28928, MYB29, AT1G69110, AT1G12760,
AT5G48610, AT1G65541, ZIP5, UGT73B2, PLL2, AT3G21810, AT2G13295, AT4G08670, AT4G16640, SC3, AT1G68340, AT5G35602, TIM50, AT2G07170, AT3G20380, AT1G20150, AT1G69350, AT5G23850, Tudor1, AT5G48560, AT2G43160, RABE1e, BPC7, MYC4, AT3G50640,
AT5G39020, PAL1, AT4G22580, AT1G55270, AT5G28253, AT1G09260, AT4G15563, AT1G10190, AT3G01516, AT1G29830, AT4G33890, AT1G23100, AT1G66080, NUDT8, NIMIN-3, AT5G45290, CDC48C, AT3G62270, AT1G75970, NAC044, AT1G63860, AT1G31710, AT5G26350, PDIL2-2, PGL34,
AT3G50790, MAPKKK15, PDE149, AT1G77010, OVA9, ABCB22, AT1G01670, ABCA7, AT1G64190, TPPJ, PUM4, AT3G62220, AT1G14460, AT2G37960, AT1G04840, ACD6, CCR1, AT3G60420, AT3G44150, AT3G62630, BARD1, AT2G39420, LACS9, AT3G54040, MBD1,
AT3G53600, AT1G54620, AT3G44757, AT1G08165, AT2G35590, FLA1, CRK1, AT3G60090, AT2G01480, FRO8, AT5G18550, AT4G39345, AT4G20040, AT3G08600, MIR407, AT5G25754, VSR5, MYB10, AT3G46540, AT3G44718, AT2G34357, AT3G26470, LBD7, AT3G32047, AT1G48060,
AT3G24190, AT3G52920, AT1G19835, CRK34, AT1G53420, AT2G36220, HBP1, AT1G10350, AT1G35115, BARS1, PIE1, NRPB12, MKK5, ckl3, AT1G30990, SAG24, AT2G45300, SFC, SWAP70, AT1G72175, AT3G30335, AT4G28703, AT1G11300, AT5G62960, AT1G10417,
SNF4, AT1G17270, AT5G45428, AT2G35810, EXT3, AT5G09300, AT3G03000, UBC37, AT2G44770, AT1G33790, MYB86, AT1G77800, CRK38, PP2-A3, AT3G11591, IBR10, AT5G55510, AT4G11630, SUC2, SERPIN1, AT1G05805, AT2G18938, MYB79, AT1G53233, WRKY60,
AT2G24030, AT4G24265, NEK3, CRK2, MIR159c, AT3G47090, ATTPPA, AT2G46308, AT3G06750, AT2G45600, AT3G30393, PUB23, AT3G08530, AT1G04900, AGAL1, SDE5, LpxD1, AT2G01680, AT3G43583, AT2G38823, AT5G37240, UCL1, AT5G43950, AT5G57785, RBL6,
NF-YB5, PROT1, 3BETAHSD/D2, AT5G03430, MYB51, ABCA9, AT1G66460, AT1G64255, AT1G31300, TGG1, AT2G18540, MIR829, LCR29, AT2G36360, AT1G13750, NAC2, MIR394b, AT1G41810, AT1G23590, AT2G12770, AT5G24620, AT4G13180, VCS, AT1G19380, AT2G35820,
AT1G27350, UBP12, AT4G20220, AT3G55790, HPA1, AT4G22440, NTT, BSK9, AT4G13330, AT2G30984, TBL27, AT1G61390, NPC1, UGT76C1, CNX5, AT2G22805, ACR6, AT5G24318, AT3G48880, AT3G54190, AT5G62610, SIP1, RK3, AT4G37480, AT3G29580,
AT3G09830, AT1G53640, SYP125, AT1G52130, AT3G13120, PSKR2, AT3G54740, AT3G05470, AT1G18940, AT3G49790, TOC34, AT2G22730, FIO1, AT3G23270, BAT1, ERF9, AT4G28420, AT1G30640, AT2G24480, BAM7, AT4G36640, AT5G43401, AT5G46490, AT5G19300, AT4G22530,
AT1G66890, RLK1, AT1G80280, ARO4, AT1G11540, EDA24, CNGC3, FBS3, CYP76C3, GER1, AT5G15040, IDH-IV, RLP24, AT4G01280, AT1G11200, AT5G25820, AT4G08580, AT2G28330, AT5G18330, AT3G05670, AT5G20560, AT3G11930, XW6, AT1G63600, AT1G36110,
AT3G27520, FRS4, HTA11, PGR7, AT5G26760, AT4G07825, AT1G56540, AT2G46550, AT3G25572, GNA1, SRO2, AGL15, LAC10, AT1G33030, DUF8, AT2G04740, AT4G30500, SNRK2-8, AT2G43700, AT5G59210, AT1G69250, NiaP, XLG2, AT3G56720, AT5G45960,
AT5G49990, AT4G39270, TLP4, AT3G23245, ASE3, AT4G12180, CLV1, SGT, AT5G07770, GATA3, PDC3, PHT1;9, AT1G10410, GPX3, AT5G07710, FEY, AT3G49130, AT5G06580, AT4G25730, AT5G64430, AT1G28750, GAPB, RLP21, AT4G08250, AT3G13800,
AT2G02510, AT2G20142, AT1G13607, XTH30, AT4G21192, AGT, ARIA, AT5G07430, AT3G04210, AT5G59070, FBA7, HERK2, AT2G33200, AT4G21910, FEZ, sks14, UGT78D3, AT5G03285, AT5G03010, AT2G19060, AT4G31875, MIR777, AT5G41071, AT3G19055, DAW1,
AT5G04320, AT1G79240, RABA4E, AT2G15060, NRT2:1, AT5G44065, GK-1, AT5G42785, AT1G56310, AT5G51730, AT3G55960, AT5G40040, AT2G25450, COBL5, CIPK17, AT5G46260, ATLIG4, AGL81, LCR63, VPS28-1, AT1G05450, AT4G14230, AT4G12735, LHT7, AT1G28685,
CHY1, AT1G07520, AT1G66235, AT1G21730, AT4G11860, BSK7, AT5G16110, ARFA1D, CER7, CRK27, AT3G45840, AT5G22050, SQE6, PUX4, AT3G04760, AT4G05060, SQD1, ADC1, RABA5d, SDH2-3, LCR22, AT3G50040, AT2G38890, AT3G51540, MIR395c,
GGP3, LAF3, AT5G46140, AT5G08650, MIR156d, NDPK1, AT2G36724, AT1G58225, AT2G42300, HK5, CHC1, AT3G02860, AT5G34852, AT3G16270, SRO5, ASHR2, AT4G27657, AT1G31335, ECHID, GolS5, NRT2.7, AT3G09060, FATB, AT2G34240, CNGC11,
WAKL10, AT5G66810, AGC2-1, AT5G04390, AT1G45244, AT3G13250, AT2G29340, CYP78A5, AT3G24710, AT2G41160, AT1G18170, CCD8, AT5G04045, AT5G63830, AVA-P4, AT5G28145, AT4G32560, LSH8, AT5G41060, PERK2, AT5G35111, MIR166b, AT3G49610, AT4G39900, UGT75B1,
AT4G24100, AT1G79890, AT2G27830, RTFL4, AT1G29030, AT4G31100, AT1G50740, AT5G24580, ALPHA-VPE, AT4G24330, AT1G62410, AT1G60970, LCR61, AT5G02480, PEN3, MMZ2, AT2G15580, AT4G17840, AT5G03330, AT1G74350, AT5G04730, AT4G10190, AT5G46195, BXL2, AT5G56890,
ROPGEF11, AT1G11990, AT5G43570, NLP7, SADHU9-1, AT5G56770, AT5G24710, AT1G61090, AT5G29550, AT1G73630, MNS2, CYP705A18, AT3G28630, AT5G45700, AT3G19025, AT5G23250, GSL10, AT2G27580, AT5G06634, AT1G22930, AT3G53580, AT1G51330, bZIP42, AT5G40340, AT1G06270,
WRKY55, AT5G03490, AT2G42980, AT1G74290, AT1G29020, HIRA, AT3G48630, sks11, AT2G28480, AT2G47720, DPA, AT4G09690, AT5G25585, NAC042, ABCG33, TRE1, AT5G47700, PLL4, ACT2, AT3G26720, GLR5, CBL10, AT2G41760, AT1G15350, AT1G56380,
AT1G33910, AT1G22890, PYR4, AT5G19875, PDCB4, DYL1, AT2G19210, AT1G09026, AT3G47530, DGAT3, AT5G51830, AT1G63220, AT2G25270, AT5G40450, AT1G02681, DXPS3, AT5G26630, AT3G55646, AT5G67020, HAP13, AT5G36980, AT4G26060, CYP59, AT3G23660, AT1G34690,
ESE2, AT3G29220, AT2G06540, AT4G25090, AT3G59080, AT5G54920, MAP65-7, AT4G18540, AT5G59530, SPL12, AT5G38130, AT4G17790, FMO GS-OX5, AT3G04300, AT5G14470, GLIP4, NIP3;1, AT2G24280, AT1G53330, AT5G44220, OZF2, AT1G11900, FTSZ2-1, AT1G63850, CDEF1,
GAT1_2.1, PUB39, HVA22F, AT3G18840, AT2G03000, GONST4, AT5G42880, AT3G25880, AT3G24510, RPL27, AT5G25102, ATVPS33, CYP86C1, RLP51, VPS11, AT4G26170, PK1, AT3G50270, AT4G31280, AT4G17650, AT3G44261, AT3G25790, PDIL1-3, AT5G09720, AT2G45290,
AT2G10270, AT2G43620, AT1G72950, AT3G15430, AT2G04930, AT1G71691, AT3G53950, SGB1, PIRL4, PSAD-2, AT3G26934, AT5G03775, PnsL4, AT1G04720, AT1G10585, AT1G20816, AT5G47130, SK16, AT3G56470, AT2G04135, AT5G39540, MPK20, AT5G13980, AT1G33430, AT5G12043,
KCS18, EMB1303, S6K2, AT1G51400, IBR5, AT3G62422, AT4G17215, AT5G62970, AT2G46690, AT2G10050, MYB105, DIN11, AT4G38552, RSW10, NHL3, AT4G25435, AT1G80230, AT1G68330, AT5G63080, AT3G11385, AT1G05670, AT2G45850, AT5G46950, YSL4, AT1G29720,
UNE7, AT3G15130, AT3G20340, PLA2-ALPHA, AT1G67720, AT2G25409, AT3G18620, AT3G58193, CDS1, OBP2, AT1G49730, AT3G06180, AT5G49690, AT3G44830, WRKY7, AT1G70030, AT1G68630, AT5G44830, AT5G19880, AT1G72870, CYCA3;2, UGT74F1, AT1G68440, CYP86A1, CLE44,
AT3G11500, LPPepsilon1, GSO2, AT2G04495, AT2G42730, AT3G33494, GAE3, RALFL31, IGMT5, AT1G65483, AT2G05914, ACA2, AT5G05365, AT4G01925, AT2G44130, AT4G34450, AT1G14600, AT1G02470, AT5G52810, AT3G62735, AT4G04745, LARP6a, CYP71B12, emb1345, FYD,
PAT1, AT3G57350, PLP4, AT1G51790, AT4G23215, AT3G06640, AT2G43890, AT5G21030, AT4G15040, AT2G29610, AT4G30390, NF-YA1, AT4G18490, AT4G11950, AT3G21620, AT4G19460, AT1G67700, AT2G34135, MSH6, AT2G23300, AT1G48640, PPC1, AT3G42535, AT5G14080, AT4G22030,
AT5G02530, UGP2, AME3, AT1G51870, BRIZ1, TBL15, AT5G60978, AT4G37180, AT5G27750, AT4G28830, AT3G49370, AT4G22066, AT1G14180, AT2G22802, AT3G11000, AT2G09795, AT2G44930, AGO9, AT5G59680, AT1G80133, ORP2A, AT5G03110, AT1G25500, AT5G09290, RLP46,
AT3G25840, AT3G51110, DFL1, AT5G25440, ANAC087, AT4G25770, AT4G25672, AT3G60961, DER2.2, AT1G71980, AT4G08101, PMEPCRF, AT1G44790, AT1G58643, AT5G28010, GSTT3, AT2G17500, AT4G35240, AT4G11320, AT3G61898, PUB24, AT2G11190, TNO1, AT5G04650, AL3,
AT4G11290, AT4G30410, HAE, AT1G33817, MT1A, MIR863, PIP5K9, SRG3, AT5G07910, CSLD5, AT1G18290, GDU5, PLL3, AT5G02970, AT3G55300, AT1G09750, AT4G28780, AT1G04700, SYP121, AT2G15690, ATAUX2-11, AT3G50337, AT1G34095, AGP16, AT5G16940,
NAC007, AT3G55735, AT5G26582, OFP12, AT3G60980, RNL, AT4G19239, AT1G07728, AT1G29355, AT5G48740, AT3G23390, AT1G08340, AT3G60750, AT2G34700, AT2G30310, AT2G47150, AT4G28550, UBP4, MUB4, AT4G13820, AT3G06660, AT1G19550, CDF1, AT3G16940, AT3G28960,
AT5G46070, AT4G35500, AT5G65880, KCS1, AT1G27120, AT2G35120, WRKY53, AT3G60660, AT4G02170, AT4G16670, LUL1, AT5G28927, AT4G15975, CYSB, AT5G13340, AT5G11460, AT5G09711, AT4G12490, AT3G18790, ACA3, AT4G30670, LRS1, AT1G70220, AT1G32780, SUVR1,
ADNT1, AT4G26480, AT5G42220, AT2G06922, MOS7, AT4G25070, KCS12, AT5G46780, AT3G57460, AT3G04360, AT2G26200, AT5G61560, PNG1, LHCA1, CESA2, AT1G67328, AT5G57720, SHH2, PUB25, PTB1, LHCA4, AT3G51070, AT3G43890, AT1G16916, AT5G11010,
CHI, ACS, AT5G41580, TLP1, AT5G45500, AT1G26580, RGXT2, AT4G00342, AT4G34420, GAUT12, FUR1, FHY1, CAD9, TTL1, AT1G72890, AT2G14290, RIF10, AT1G22030, AT3G51360, AT5G51780, CPISCA, AT2G16895, AT5G44940, TRP1, ATCHX8,
AT4G09060, AT2G16210, AT4G12590, SPPL4, AT3G07273, AT4G13720, AT3G33130, G18F, HCF152, AREB3, AT3G60860, AT5G04810, AT1G77840, DREB2C, LCR39, AT3G17150, AT4G21437, AT2G46150, AT1G54610, PTR3, AT2G27680, EMB2730, bZIP70, AT3G54925, ABCC1,
HPT1, TT7, CKX6, IQD24, AT5G04830, AT2G23790, PIN3, AT1G20380, AT4G32800, NERD, NTM1, AT5G47600, BGLU31, AFB3, AOP1, ABCC3, AT2G29010, AT3G32475, AT3G50210, GulLO3, AT3G21970, SBT4.12, AT2G45360, GLP6, AT5G07330

Transcription factor: WRKY75 (AT5G13080)
